Organism: Homo sapiens
Source: Enrichr library Rare Diseases AutoRIF Gene Lists
Set type: genes associated with a disease
Resource: https://amp.pharm.mssm.edu/geneshot/

Genes (52):
- ADA (adenosine deaminase)
- ATXN7 (ataxin 7)
- BAD (BCL2 associated agonist of cell death)
- BAP1 (BRCA1 associated deubiquitinase 1)
- CA9 (carbonic anhydrase 9)
- CAV3 (caveolin 3)
- CCL17 (C-C motif chemokine ligand 17)
- CCL2 (C-C motif chemokine ligand 2)
- CCL22 (C-C motif chemokine ligand 22)
- CD163 (CD163 molecule)
- CD4 (CD4 molecule)
- CD68 (CD68 molecule)
- CHAT (choline O-acetyltransferase)
- CHL1 (cell adhesion molecule L1 like)
- CNTN4 (contactin 4)
- CNTN6 (contactin 6)
- CRBN (cereblon)
- EGFR (epidermal growth factor receptor)
- EIF1AX (eukaryotic translation initiation factor 1A X-linked)
- FEZF2 (FEZ family zinc finger 2)
- FOXP1 (forkhead box P1)
- FOXP3 (forkhead box P3)
- GNA11 (G protein subunit alpha 11)
- GNAQ (G protein subunit alpha q)
- IGFBP3 (insulin like growth factor binding protein 3)
- ITPR1 (inositol 1,4,5-trisphosphate receptor type 1)
- LRRN1 (leucine rich repeat neuronal 1)
- MAGI1 (membrane associated guanylate kinase, WW and PDZ domain containing 1)
- MITF (melanocyte inducing transcription factor)
- MSX2 (msh homeobox 2)
- MTOR (mechanistic target of rapamycin kinase)
- NKX2-5 (NK2 homeobox 5)
- NSD1 (nuclear receptor binding SET domain protein 1)
- PAX2 (paired box 2)
- PAX8 (paired box 8)
- PDZRN3 (PDZ domain containing ring finger 3)
- PRICKLE2 (prickle planar cell polarity protein 2)
- PTER (phosphotriesterase related)
- RALGDS (ral guanine nucleotide dissociation stimulator)
- RB1 (RB transcriptional corepressor 1)
- ROBO2 (roundabout guidance receptor 2)
- SEMA3A (semaphorin 3A)
- SEMA3B (semaphorin 3B)
- SEMA3F (semaphorin 3F)
- SEMA3G (semaphorin 3G)
- SF3B1 (splicing factor 3b subunit 1)
- SRGAP3 (SLIT-ROBO Rho GTPase activating protein 3)
- SYNPR (synaptoporin)
- TP53 (tumor protein p53)
- TRPS1 (transcriptional repressor GATA binding 1)
- VEGFA (vascular endothelial growth factor A)
- VHL (von Hippel-Lindau tumor suppressor)

Gene set: Chromosome 3 monosomy 3p
